TRAMP complex
Sus scrofa, Gene Ontology annotations

A multiprotein complex having distributive polyadenylation activity of a variety of RNA substrates including hypomodified and incorrectly folded tRNAs, pre-snRNAs, pre-snoRNAs, incorrectly spliced or processed pre-mRNAs, cryptic unstable transcripts (CUTs), pre-rRNAs and rRNA fragments released as part of rRNA processing. In S. cerevisiae, the complex consists of either Pap2 (also known as Trf4) or Trf5, Air1 or Air2, and Mtr4, and is involved in RNA 3'-end processing and in RNA surveillance and quality control.

Identifier: GO:0031499
Parent terms: is a nuclear protein-containing complex
Aspect: cellular component
Evidence codes: IBA biological aspect of ancestor; IEA electronic annotation

Genes annotated directly (5):
- TENT4B (terminal nucleotidyltransferase 4B): part of, IBA
- MTREX (Mtr4 exosome RNA helicase): part of, IBA; IEA
- TENT4A (terminal nucleotidyltransferase 4A): part of, IBA
- ZCCHC7 (zinc finger CCHC-type containing 7): part of, IBA
- ZCCHC8 (zinc finger CCHC-type containing 8): part of, IEA
